# glycolytic process

Organism: Mus musculus
Source: miEAA, miRPathDB GO Biological process mature

microRNAs (1):
mmu-miR-2861
